Organism: Homo sapiens
Source: Enrichr library DisGeNET
Set type: genes associated with a disease
Resource: https://www.disgenet.org

Genes (154):
ABCB4, ABCC2, ABCC4, ABCG2, ACE, ACE2, AGT, ALPP, AQP4, ARHGAP31, ATM, BMI1, CAV1, CAV2, CCL5, CCN2, CD27, CD3D, CD80, CDH5, CDK12, CDKN1A, CFTR, CLCA4, CLEC16A,
CNTN5, COL17A1, COL1A1, CTLA4, CXCL10, CXCL9, CXCR3, CXCR5, DAG1, DBT, DCDC2, DCTN4, DDX6, DENND1B, DLAT, ELF1, ELMO1, ENTPD2, ESR1, EXOC3L4, FBXL20, FN1, GHRL, GLI3, GNLY,
GOT1, GRIK1, GSDMB, GSTP1, HAMP, HGF, HHIP, HIF1A, HLA-DRB1, HMOX1, ICAM1, ICAM3, IDO1, IGF1, IGFBP1, IKZF3, IL12A, IL12A-AS1, IL12B, IL12RB1, IL12RB2, IL4, IL7R, IRF5, ITGAL,
JAK2, KANSL1, KANSL1-AS1, KRT7, LBR, LEP, LINC01100, LINC02210, LINC02210-CRHR1, LOX, LOXL2, MANBA, MAP3K14, MAPT, MAPT-AS1, MAS1, MED1, MMEL1, MMP13, MMP2, MMP3, MMP9, NAB1, NFKB1, NOS2,
NPHP3, NSA2, NSF, NUP210, ORMDL3, PAX3, PDE5A, PDHX, PLCB1, PLCL2, POU2AF1, PPARG, PPARGC1A, PRDM16, PRICKLE1, PSMD3, PTPN22, RAD51B, REN, RPL3, RPS6KA4, RPS6KB1, SDK1, SH2B3, SLC17A8,
SLC4A2, SLC51A, SLC51B, SPIB, SPPL2C, STAT1, STAT3, STAT4, STH, STX1A, SYNGR1, TFF3, TGFB1, TGFBR2, TIMMDC1, TLR4, TMEM39A, TNFRSF1A, TNFSF10, TNFSF15, TNFSF8, TNPO3, TP63, TSBP1, TYK2,
UBD, UTP4, WNT3, ZPBP2

Gene set: Biliary cirrhosis
